Organism: Xenopus tropicalis
Source: Alliance of Genome Resources disease annotations
Evidence codes: IEA electronic annotation

Associated genes (8):
- fcho1 (FFCH and mu domain containing endocytic adaptor 1): implicated via orthology, IEA based on Sgip1 (Dme)
- fcho2 (FCH and mu domain containing endocytic adaptor 2): implicated via orthology, IEA based on Sgip1 (Dme)
- park7 (parkinson protein 7): implicated via orthology, IEA based on DJ-1α (Dme), dj-1β (Dme)
- psen1 (presenilin 1): implicated via orthology, IEA based on Psn (Dme)
- psen2 (presenilin 2): implicated via orthology, IEA based on Psn (Dme)
- sgip1 (SH3GL interacting endocytic adaptor 1): implicated via orthology, IEA based on Sgip1 (Dme)
- synj1 (synaptojanin 1): implicated via orthology, IEA based on unc-26 (Cel)
- synj2 (synaptojanin 2): implicated via orthology, IEA based on unc-26 (Cel)

Further genes annotated to more specific terms (21):
- atp13al (ATPase type 13A like)
- atp13a2 (ATPase cation transporting 13A2)
- LOC100494846 (probable cation-transporting ATPase 13A5)
- vps13c (vacuolar protein sorting 13 homolog C)
- mul1a (mitochondrial E3 ubiquitin protein ligase 1a)
- mul1 (mitochondrial E3 ubiquitin protein ligase 1)
- atp13a3 (ATPase type 13A3)
- dnajc6 (DnaJ heat shock protein family (Hsp40) member C6)
- LOC116406486 (probable cation-transporting ATPase 13A4)
- mfn2 (mitofusin 2)
- atp13a5 (ATPase type 13A5)
- gak (cyclin G associated kinase)
- fbxo7 (F-box protein 7)
- vps13a (vacuolar protein sorting 13 homolog A)
- atp13a5l (ATPase type 13A5 like gene 1)
- ptpa (protein phosphatase 2 phosphatase activator)
- mfn1 (mitofusin 1)
- mtfp1 (mitochondrial fission process 1)
- rab39b (RAB39B, member RAS oncogene family)
- LOC100487584 (uncharacterized LOC100487584)
- atp13a4 (ATPase type 13A4)

Disease: early-onset Parkinson's disease
A Parkinson's disease characterized by onset of motor symptoms earlier than typically seen, usually prior to 50 years of age.
Identifier: DOID:0060894
Synonyms: early-onset Parkinson disease; young-onset Parkinson disease
Parent terms: is a Parkinson's disease
Child terms with annotated genes: Parkinson's disease 2 (3); Parkinson's disease 6 (3); Parkinson's disease 7 (1); Parkinson's disease 15 (1); Kufor-Rakeb syndrome (8); Parkinson's disease 19A (2); juvenile-onset Parkinson's disease (8); Parkinson's disease 23 (2); Parkinson's disease 20 (1); Parkinson's disease 25 (1); Waisman syndrome (1)
